# MYBL2 (MYB proto-oncogene like 2) (part 2 of 2)

Organism: Homo sapiens
Source: TFLink, small- and large-scale evidence

Targets, continued:
MST1, MT1F, MT2A, MTARC2, MTBP, MTCH1, MTERF1, MTERF3, MTERF4, MTF2, MTFR1, MTFR2, MTHFD1L, MTHFD2L, MTHFSD, MTIF2, MTLN, MTMR10, MTMR12, MTMR14, MTMR9, MTOR, MTRF1L, MTRFR, MTSS1,
MTTP, MTUS1, MTX3, MUC1, MUC3A, MUS81, MVB12A, MVB12B, MVD, MVK, MXD3, MXI1, MXRA7, MYADM, MYB, MYBL1, MYBL2, MYC, MYCBP2, MYCN, MYEF2, MYG1, MYL12B, MYL6B, MYLIP,
MYNN, MYO10, MYO15A, MYO1B, MYO5C, MYO9B, MYRFL, MZT1, MZT2A, MZT2B, NAA38, NAA80, NABP1, NACA, NAF1, NAGK, NAGLU, NAGPA, NAIF1, NAPA, NARS2, NAT8, NAV2, NAXD, NBAS,
NBL1, NBN, NBR1, NCAPD2, NCAPG, NCAPG2, NCAPH, NCAPH2, NCBP1, NCBP2, NCBP2AS2, NCDN, NCKAP5L, NCLN, NCOA3, NCOA4, NCOA7, NCOR1, NDC1, NDC80, NDE1, NDEL1, NDFIP2, NDRG1, NDRG2,
NDRG3, NDST2, NDUFA12, NDUFA13, NDUFA2, NDUFA5, NDUFAB1, NDUFAF1, NDUFAF5, NDUFAF7, NDUFB3, NDUFB7, NDUFC2, NDUFC2-KCTD14, NDUFS1, NDUFS2, NDUFS3, NDUFS7, NDUFV2, NECAB3, NECAP1, NECAP2, NECTIN2, NEDD4, NEDD8,
NEDD8-MDP1, NEIL3, NEK1, NEK10, NEK2, NEK3, NEK4, NEK7, NEK8, NELFCD, NELFE, NEMF, NET1, NEU1, NEURL1B, NEURL2, NFAT5, NFATC2IP, NFATC3, NFATC4, NFE2L2, NFIA, NFIL3, NFKBIA, NFKBIB,
NFKBIL1, NFKBIZ, NFYC, NGDN, NGEF, NHERF2, NHLRC1, NIBAN1, NID1, NIF3L1, NINJ1, NIP7, NIPAL1, NIPSNAP2, NIT2, NKAIN4, NKAP, NKD1, NKIRAS2, NKX3-2, NLE1, NLRC4, NME1, NME2, NME6,
NMRAL1, NMT1, NOA1, NOB1, NOC3L, NOC4L, NOCT, NODAL, NOL11, NOL4L, NOL9, NOLC1, NOP10, NOP16, NOP53, NOP56, NOSIP, NOXA1, NPAT, NPDC1, NPEPL1, NPIPB2, NPLOC4, NPM1, NPRL2,
NPRL3, NPTN, NQO2, NR0B2, NR1D1, NR1H2, NR1I3, NR2F1, NR2F6, NR3C1, NR6A1, NRBF2, NRBP1, NRDC, NREP, NRN1L, NRP1, NRSN2, NSA2, NSD2, NSFL1C, NSG2, NSL1, NSMAF, NSMCE1,
NSUN3, NSUN4, NSUN5, NSUN6, NT5C3A, NTHL1, NUB1, NUBP1, NUCB1, NUCKS1, NUCLEOLIN, NUDC, NUDCD1, NUDCD2, NUDCD3, NUDT1, NUDT13, NUDT2, NUDT3, NUDT6, NUDT7, NUDT8, NUF2, NUFIP1, NUMA1,
NUP107, NUP133, NUP205, NUP210, NUP214, NUP35, NUP37, NUP42, NUP43, NUP50, NUP85, NUP93, NUP98, NUS1, NUSAP1, NUTM1, NXF1, NXN, OAT, ODAD3, ODAD4, ODC1, ODF2, OGA, OGFOD2,
OGFOD3, OGT, OIP5, OLR1, OMA1, OPA1, OPN1SW, ORC6, ORMDL1, ORMDL3, OSBP, OSBPL10, OSBPL6, OSCP1, OSER1, OSGEPL1, OSGIN1, OSMR, OSTC, OSTM1, OTUD7B, OVCA2, OXA1L, OXLD1, OXNAD1,
OXTR, P2RX4, P2RX5, PA2G4, PAAT, PABIR2, PABPC4, PABPN1, PACSIN2, PAFAH1B3, PAFAH2, PAIP2, PALB2, PALM, PALM2AKAP2, PALMD, PAM16, PAN2, PANK1, PANK3, PANK4, PARK7, PARN, PARP16, PARP2,
PARP3, PARPBP, PAWR, PAXBP1, PAXIP1, PBDC1, PBK, PBRM1, PBX3, PC, PCBD2, PCBP1, PCBP2, PCBP4, PCCA, PCCB, PCDH1, PCDHB16, PCF11, PCGF1, PCGF2, PCGF5, PCK1, PCLAF, PCM1,
PCNA, PCNP, PCNT, PCNX1, PCNX3, PCSK9, PCYOX1, PCYOX1L, PCYT1A, PDAP1, PDCD2L, PDCD6, PDCD6IP, PDCD7, PDE11A, PDE4A, PDE6D, PDE8A, PDF, PDGFRB, PDHB, PDIA4, PDK1, PDK2, PDK4,
PDLIM5, PDRG1, PDS5A, PDSS1, PDSS2, PDXDC1, PDZD11, PDZD9, PDZK1, PEAK1, PELP1, PEMT, PES1, PET117, PEX1, PEX12, PEX13, PEX14, PEX3, PEX39, PFDN1, PFDN4, PFDN5, PFDN6, PFKFB2,
PFKFB3, PFKFB4, PGAP1, PGAP2, PGAP4, PGBD1, PGBD2, PGBD4, PGD, PGRMC2, PGS1, PHACTR2, PHACTR4, PHAX, PHB1, PHB2, PHF1, PHF10, PHF12, PHF19, PHF20, PHF5A, PHF7, PHF8, PHIP,
PHKB, PHLPP1, PHPT1, PHTF2, PI4K2A, PIAS1, PIAS4, PIERCE1, PIF1, PIGBOS1, PIGL, PIGM, PIGO, PIGY, PIK3C2A, PIK3CA, PIK3CB, PIK3IP1, PIK3R1, PIK3R2, PIK3R3, PIK3R4, PIKFYVE, PIM1, PIN1,
PINX1, PIP4K2B, PIP4P1, PIP5K1A, PIPOX, PITPNM3, PITX2, PITX3, PIWIL2, PJA2, PJVK, PKIG, PKM, PKN2, PKNOX1, PKP4, PLA2G2E, PLA2G6, PLAA, PLAGL2, PLAT, PLAUR, PLCB1, PLCB4, PLCH1,
PLEC, PLEK2, PLEKHA3, PLEKHB2, PLEKHG2, PLEKHG4, PLEKHG5, PLEKHM3, PLG, PLGRKT, PLIN1, PLK1, PLK3, PLK4, PLPP5, PLPP6, PLPPR1, PLSCR1, PLXDC1, PLXNB1, PMEL, PMF1, PMPCA, PMS1, PMS2,
PMVK, PNISR, PNN, PNO1, PNPLA4, PNPLA8, PNPT1, PNRC2, POC1A, POC1B, POC5, POFUT1, POFUT3, POGLUT1, POGLUT2, POLD1, POLD3, POLD4, POLDIP2, POLDIP3, POLE3, POLG, POLG2, POLH, POLL,
POLM, POLQ, POLR1A, POLR1C, POLR1G, POLR2A, POLR2B, POLR2C, POLR2D, POLR2I, POLR2J, POLR2K, POLR2L, POLR2M, POLR3B, POLR3C, POLR3D, POLR3E, POLR3K, POM121, POM121C, PON2, POP1, POP7, POR,
POT1, POU2F1, PPA2, PPAN, PPARD, PPARGC1A, PPAT, PPCDC, PPEF1, PPID, PPIL2, PPIL3, PPIL4, PPIP5K2, PPM1B, PPM1D, PPM1H, PPM1K, PPOX, PPP1R12A, PPP1R12B, PPP1R12C, PPP1R13L, PPP1R35, PPP1R37,
PPP1R3C, PPP1R8, PPP1R9A, PPP1R9B, PPP2CA, PPP2CB, PPP2R1A, PPP2R5C, PPP3CB, PPP3R1, PPP4C, PPP4R3B, PPP5D1P, PPP6C, PPP6R1, PPP6R3, PPRC1, PPT2, PPWD1, PQBP1, PRADC1, PRAME, PRAP1, PRC1, PRCC,
PRCP, PRDM10, PRDX1, PRDX2, PRELID2, PREPL, PRH1, PRICKLE4, PRIM1, PRIM2, PRIMPOL, PRKAB2, PRKAG1, PRKAR1A, PRKCE, PRKCG, PRKCI, PRKCSH, PRKCZ, PRKD2, PRKDC, PRKN, PRKRA, PRLR, PRMT3,
PRMT5, PRMT7, PROKR1, PROS1, PROSER3, PRPF18, PRPF19, PRPSAP1, PRR11, PRR13, PRR14, PRR35, PRR4, PRRC2A, PRRG2, PRRT1, PRRT1B, PRSS27, PSAT1, PSD4, PSEN1, PSG1, PSIP1, PSMB1, PSMB3,
PSMB4, PSMB7, PSMC1, PSMC2, PSMC4, PSMD1, PSMD11, PSMD12, PSMD3, PSMD6, PSMD7, PSMD9, PSME1, PSME3IP1, PSMF1, PSMG2, PSMG3, PSMG4, PSORS1C1, PSPC1, PSPH, PSRC1, PSTK, PTAR1, PTBP1,
PTCD1, PTCH1, PTDSS1, PTEN, PTGES3, PTK2B, PTK7, PTMA, PTMS, PTOV1, PTP4A1, PTP4A2, PTPA, PTPN11, PTPN12, PTPN14, PTPN2, PTPN23, PTPN4, PTPRG, PTPRH, PTRH2, PTRHD1, PTS, PTTG1,
PUF60, PUM2, PUM3, PURB, PUS1, PUS10, PUS3, PUS7L, PWWP2A, PWWP3A, PXT1, PYGL, PYGO2, PYROXD1, PYURF, QPCT, QRICH1, QSER1, QSOX1, QTRT1, R3HCC1, R3HCC1L, R3HDM1, RAB10, RAB11A,
RAB11B, RAB11FIP3, RAB14, RAB18, RAB1A, RAB21, RAB27A, RAB28, RAB29, RAB2B, RAB30, RAB31, RAB33B, RAB3IL1, RAB42, RAB5B, RAB5IF, RABGAP1, RABGEF1, RABGGTA, RABGGTB, RABL2B, RACGAP1, RACK1, RAD18,
RAD21, RAD23A, RAD50, RAD51AP1, RAD51C, RAD52, RAD9A, RAD9B, RAF1, RAG1, RAI14, RALGAPA1, RAMAC, RAN, RANBP1, RANBP10, RANBP2, RANBP3, RANBP9, RANGAP1, RAP1B, RAP1GAP, RAP2A, RAP2B, RAPGEF3,
RAPGEF6, RARG, RASAL2, RASGRF1, RASGRP3, RASIP1, RASSF1, RASSF10, RASSF4, RASSF5, RBBP5, RBBP8, RBBP9, RBFOX2, RBIS, RBL1, RBM14, RBM15, RBM15B, RBM17, RBM18, RBM22, RBM24, RBM25, RBM28,
RBM34, RBM39, RBM42, RBM45, RBM48, RBM8A, RBMX, RBPJ, RBSN, RCAN1, RCBTB1, RCC1, RCCD1, RCL1, RDH10, RDM1, RECQL5, REP15, REPIN1, REPS1, RERE, RESF1, RETSAT, REV3L, REX1BD,
REXO4, REXO5, RFC3, RFC5, RFESD, RFFL, RFK, RFWD3, RFX2, RGL2, RGN, RGR, RGS20, RGS3, RGS5, RHBDD3, RHBG, RHEB, RHEBL1, RHEX, RHNO1, RHOB, RHOG, RHOJ, RHOT1,
RHOT2, RHPN1, RIC8B, RIDA, RIMOC1, RIN2, RINT1, RIOK1, RIOK2, RIOX1, RIPK1, RIPK4, RIT1, RITA1, RLIG1, RLIM, RMDN1, RMDN2, RMI1, RMI2, RMND1, RMND5A, RMND5B, RMP64, RNASE11,
RNASE4, RNASE8, RND1, RNF10, RNF103, RNF111, RNF115, RNF123, RNF130, RNF144B, RNF146, RNF149, RNF166, RNF168, RNF185, RNF187, RNF19A, RNF20, RNF216, RNF26, RNF34, RNF4, RNF43, RNFT2, RNGTT,
RO60, ROBO1, ROCK2, RORA, RPAP1, RPAP3, RPF1, RPF2, RPGRIP1L, RPH3AL, RPIA, RPL10A, RPL12, RPL13, RPL17, RPL17-C18orf32, RPL18, RPL19, RPL22, RPL23, RPL23A, RPL24, RPL26, RPL27, RPL27A,
RPL29, RPL3, RPL31, RPL32, RPL34, RPL35A, RPL37, RPL38, RPL4, RPL6, RPL7, RPLP0, RPN1, RPP14, RPP25L, RPP40, RPRD1B, RPS12, RPS14, RPS15A, RPS16, RPS17, RPS18, RPS19, RPS2,
RPS20, RPS21, RPS23, RPS27, RPS27A, RPS29, RPS3, RPS4X, RPS4Y1, RPS6, RPS6KB1, RPS6KB2, RPS7, RPS8, RPS9, RRAGA, RRAS, RRAS2, RRBP1, RRM1, RRM2, RRN3, RRP12, RRP15, RRP1B,
RRP7A, RRP9, RRS1, RSAD1, RSBN1, RSL24D1, RSPH1, RSRC2, RTBDN, RTKN2, RTL10, RTN2, RTTN, RUBCN, RUFY2, RUFY3, RUMY1, RUSC1, RUVBL1, RWDD2B, RWDD3, RXFP4, RXRB, SAA4, SAAL1,
SAC3D1, SACK1D, SACM1L, SAE1, SAFB, SAFB2, SAMD8, SAMHD1, SAMSN1, SANBR, SAP30BP, SAPCD2, SARAF, SARDH, SARS2, SART1, SASS6, SAV1, SAXO1, SAXO6, SAYSD1, SBDS, SBNO2, SCAF1, SCAF11,
SCAF8, SCAMP1, SCAMP3, SCAMP5, SCAND3, SCAP, SCARA3, SCFD1, SCG5, SCLT1, SCML1, SCN1A, SCN2A, SCNM1, SCP2, SCRIB, SCRN3, SCYL1, SCYL3, SDAD1, SDC2, SDCBP, SDCCAG8, SDF2, SDHC,
SDHD, SDK2, SEC13, SEC14L1, SEC14L5, SEC22B, SEC23IP, SEC24A, SEC24C, SEC31A, SEC61A2, SEC61G, SEC62, SECTM1, SEH1L, SEL1L, SELENOF, SELENOH, SELENOI, SELENOP, SEMA3D, SEMA4B, SEMA4C, SEMA4F, SENP1,
SENP7, SEPHS1, SEPHS2, SEPTIN7, SEPTIN8, SEPTIN9, SERBP1, SERINC5, SERPINA10, SERPINA11, SERPINA7, SERPINB8, SERPINB9, SERPINC1, SERPINE1, SERTAD3, SESN3, SETD1B, SETD3, SETD5, SETD6, SETDB1, SF3A2, SF3A3, SF3B3,
SF3B6, SFPQ, SFSWAP, SFXN3, SFXN5, SGF29, SGK1, SGK2, SGK3, SGMS1, SGO1, SGO2, SGSM2, SH2B1, SH2B3, SH2D3A, SH2D5, SH2D6, SH3BP5L, SH3D19, SH3GL1, SH3PXD2A, SH3YL1, SHANK2, SHC1,
SHCBP1, SHF, SHFL, SHLD1, SHLD2, SHLD3, SHROOM1, SIAE, SIDT2, SIK2, SIL1, SIRT2, SIRT4, SIRT6, SKA2, SKA3, SKIC2, SKIC3, SLAIN2, SLBP, SLC11A2, SLC12A1, SLC13A3, SLC17A1, SLC17A2,
SLC17A5, SLC17A7, SLC17A9, SLC20A1, SLC20A2, SLC22A23, SLC22A9, SLC24A1, SLC25A10, SLC25A13, SLC25A16, SLC25A25, SLC25A3, SLC25A32, SLC25A33, SLC25A39, SLC25A4, SLC25A40, SLC25A44, SLC25A51, SLC25A6, SLC26A2, SLC27A4, SLC27A5, SLC29A3,
SLC2A1, SLC2A14, SLC2A2, SLC2A4RG, SLC2A8, SLC2A9, SLC30A5, SLC30A6, SLC30A7, SLC33A1, SLC34A1, SLC35A3, SLC35A5, SLC35B1, SLC35D1, SLC35D2, SLC35E2B, SLC38A11, SLC38A2, SLC38A6, SLC39A11, SLC39A13, SLC39A14, SLC39A3, SLC39A4,
SLC39A7, SLC39A8, SLC39A9, SLC3A2, SLC43A1, SLC44A1, SLC49A4, SLC4A2, SLC50A1, SLC51B, SLC5A6, SLC5A9, SLC60A1, SLC66A3, SLC6A12, SLC71A1, SLC71A2, SLC7A11, SLC7A2, SLC7A6, SLC7A6OS, SLCO1B3, SLCO4A1, SLIRP, SLMAP,
SLU7, SLX4IP, SLX9, SMAD2, SMAD3, SMAD7, SMARCA1, SMARCAL1, SMARCC2, SMARCD1, SMARCD2, SMC2, SMC3, SMC4, SMG1, SMG6, SMG7, SMG8, SMG9, SMIM13, SMIM14, SMIM20, SMIM26, SMIM29, SMIM8,
SMLR1, SMOX, SMPD2, SMPD4, SMTN, SMU1, SMUG1, SMYD3, SNAI1, SNAP23, SNAP47, SNAPC3, SNAPC4, SNIP1, SNORC, SNRNP25, SNRNP27, SNRNP48, SNRPA1, SNRPB, SNRPC, SNRPE, SNRPF, SNTB1, SNU13,
SNW1, SNX1, SNX10, SNX12, SNX14, SNX16, SNX18, SNX21, SNX25, SNX29, SNX3, SNX5, SNX8, SOAT1, SOCS3, SOCS6, SOCS7, SORBS3, SORL1, SORT1, SOS1, SOWAHC, SOX13, SOX5, SOX7,
SOX9, SP1, SP140L, SP3, SP4, SP5, SPA17, SPAG1, SPAG16, SPAG5, SPAST, SPATA1, SPATA17, SPATA2, SPATA20, SPATS2, SPC24, SPC25, SPCS1, SPDL1, SPEF2, SPEG, SPG7, SPHK1, SPHK2,
SPIN4, SPINT1, SPNS1, SPOCD1, SPPL2A, SPRED2, SPRING, SPRTN, SPRY1, SPRY4, SPRYD7, SPSB2, SPTA1, SPTBN1, SPTLC1, SQSTM1, SRARP, SREBF1, SREBF2, SREK1, SREK1IP1, SRFBP1, SRGAP1, SRGAP2, SRGAP3,
SRI, SRP14, SRP9, SRPK1, SRRD, SRRM1, SRRM3, SRRM5, SRRT, SRSF1, SRSF10, SRSF11, SRSF2, SRSF3, SRSF4, SRSF7, SRSF8, SS18L2, SSB, SSBP1, SSNA1, SSR3, SSRP1, SSTR5, SSUH2,
ST3GAL2, ST3GAL5, ST3GAL6, ST6GAL1, ST6GALNAC6, ST7, ST7L, STARD10, STARD3NL, STARD4, STAT1, STAT3, STAT4, STAT5B, STEAP1, STEAP2, STIL, STIM2, STK11IP, STK16, STK17B, STK25, STK32C, STK4, STMN1,
STN1, STOML1, STRADB, STRBP, STRIP1, STT3A, STT3B, STUM, STX16, STX16-NPEPL1, STX17, STX18, STX3, STX6, STXBP4, STXBP6, STYXL1, SUB1, SUCO, SUDS3, SUFU, SUGCT, SUGP1, SULF2, SULT1A2,
SULT1E1, SULT2A1, SULT6B1, SUMF1, SUMF2, SUN2, SUN3, SUN5, SUPT16H, SUPT4H1, SUPT5H, SUPT6H, SUPV3L1, SUSD1, SVIL, SVOP, SVOPL, SWT1, SYBU, SYMPK, SYN1, SYNE1, SYNGR4, SYT7, SZRD1,
TAB3, TACC3, TACO1, TADA1, TADA3, TAF11, TAF15, TAF1C, TAF2, TAF3, TAF4, TAF5, TAF6, TAF8, TAFA2, TAMM41, TAOK1, TAOK3, TARDBP, TARS1, TARS2, TARS3, TAS1R1, TAS2R14, TASOR2,
TASP1, TATDN2, TATDN3, TBC1D17, TBC1D19, TBC1D22B, TBC1D31, TBC1D32, TBC1D4, TBC1D5, TBCB, TBCC, TBCD, TBL1X, TBL1XR1, TBL3, TBP, TBPL1, TBX6, TCEA1, TCEANC, TCEANC2, TCERG1, TCF12, TCF7L2,
TCFL5, TCHP, TCIM, TCP1, TCTN3, TDP1, TDP2, TDRD7, TECPR1, TEDC1, TEFM, TENT2, TERF2, TEX14, TEX264, TEX30, TEX38, TEX48, TEX55, TEX9, TF, TFAM, TFB1M, TFB2M, TFEB,
TFIP11, TFPI, TFR2, TFRC, TGDS, TGFBI, TGFBR2, TGIF1, TGIF2, TGIF2-RAB5IF, TGOLN2, THADA, THAP10, THAP12, THAP2, THAP4, THAP5, THAP7, THAP8, THBS4, THEM4, THOC1, THOC2, THOC5, THUMPD3,
THYN1, TIA1, TIAL1, TICRR, TIGD1, TIGD2, TIGD6, TIMM10, TIMM17B, TIMM29, TIMM8B, TIMM9, TIMMDC1, TINAG, TJAP1, TJP3, TK1, TK2, TLCD1, TLCD3B, TLE1, TLE6, TLX3, TM2D3, TM4SF1,
TM4SF5, TM7SF2, TM7SF3, TMA16, TMBIM1, TMBIM4, TMBIM6, TMC6, TMC7, TMCC1, TMCO6, TMED5, TMEM101, TMEM102, TMEM106C, TMEM109, TMEM11, TMEM115, TMEM116, TMEM123, TMEM126A, TMEM127, TMEM128, TMEM129, TMEM135,
TMEM138, TMEM140, TMEM143, TMEM147, TMEM14C, TMEM150B, TMEM160, TMEM161B, TMEM165, TMEM167B, TMEM179B, TMEM18, TMEM181, TMEM184A, TMEM184C, TMEM209, TMEM212, TMEM214, TMEM216, TMEM217, TMEM219, TMEM220, TMEM222, TMEM230, TMEM242,
TMEM245, TMEM248, TMEM250, TMEM255A, TMEM259, TMEM263, TMEM267, TMEM39A, TMEM41A, TMEM41B, TMEM44, TMEM51, TMEM52B, TMEM53, TMEM59, TMEM60, TMEM68, TMEM69, TMEM70, TMEM82, TMEM87A, TMEM87B, TMEM91, TMPO, TMPRSS6,
TMSB10, TMT1A, TMT1B, TMTC3, TMUB2, TMX1, TNFRSF10B, TNFRSF10D, TNFRSF21, TNKS2, TNNT1, TNPO2, TNPO3, TNRC6B, TNS1, TOB1, TOB2, TOMM20, TOMM22, TOMM40, TOMM40L, TOMM7, TOMM70, TOP1MT, TOP2A,
TOP3B, TOR1A, TOR1AIP1, TOR1B, TOR2A, TOR4A, TOX3, TOX4, TP53, TP53BP2, TP53INP1, TPGS1, TPH2, TPK1, TPM4, TPP2, TPRKB, TPX2, TRA2A, TRABD2A, TRADD, TRAF2, TRAF6, TRAK2, TRAM1,
TRAPPC1, TRAPPC13, TRAPPC14, TRAPPC6A, TRAPPC6B, TRAPPC8, TRAV2, TREX1, TRIAP1, TRIB1, TRIB3, TRIM23, TRIM24, TRIM28, TRIM35, TRIM36, TRIM37, TRIM40, TRIM41, TRIM44, TRIM59, TRIM69, TRIM7, TRIM71, TRIP10,
TRIP12, TRIP4, TRMO, TRMT1, TRMT13, TRMT1L, TRMT2A, TRMT61B, TRMU, TRNP1, TROAP, TRPM7, TRPV2, TRUB1, TRUB2, TSC22D2, TSEN15, TSEN54, TSFM, TSGA10, TSKU, TSLIG3B, TSN, TSNAXIP1, TSPAN10,
TSPAN13, TSPAN31, TSPAN4, TSPYL4, TSR1, TSR2, TSR3, TSSC4, TSSK6, TSTD2, TTC12, TTC21B, TTC23L, TTC3, TTC32, TTC33, TTC39C, TTC4, TTC5, TTC6, TTC9C, TTF2, TTI2, TTK, TTLL12,
TTLL4, TTR, TUBA1B, TUBA1C, TUBA4A, TUBB2B, TUBB4B, TUBD1, TUBGCP3, TULP3, TVP23B, TXLNA, TXNDC11, TXNDC15, TXNIP, TXNRD1, TYMS, TYSND1, TYW3, U2AF2, U2SURP, UACA, UAP1, UBA1, UBA5,
UBA52, UBALD1, UBALD2, UBAP1, UBAP2, UBAP2L, UBB, UBC, UBE2A, UBE2C, UBE2D2, UBE2D3, UBE2E1, UBE2E3, UBE2F, UBE2F-SCLY, UBE2H, UBE2K, UBE2Q1, UBE2S, UBE2T, UBE2V1, UBE2W, UBE2Z, UBE3D,
UBE4A, UBE4B, UBFD1, UBL5, UBOX5, UBP1, UBQLN4, UBR2, UBR4, UBR5, UBXN11, UBXN6, UCHL3, UCHL5, UCKL1, UCP2, UEVLD, UFC1, UFL1, UFSP2, UGCG, UGDH, UGGT1, UGP2, UGT2A3,
UGT2B10, UGT2B4, UHRF2, UIMC1, ULK4, UNC45A, UNC93B1, UNK, UPP2, UQCC1, UQCR10, UQCRH, UQCRQ, USE1, USP1, USP13, USP14, USP15, USP19, USP28, USP30, USP31, USP32, USP36, USP38,
USP39, USP4, USP42, USP45, USP48, USP49, USP5, USP53, USP54, USP7, USP8, USP9X, USPL1, UTP11, UTP14A, UTP18, UTP25, UTP3, UTS2B, VARS1, VARS2, VASP, VCAN, VCPIP1, VCPKMT,
VDAC3, VEZF1, VGLL4, VIL1, VILL, VIM, VIRMA, VKORC1, VMA12, VMO1, VMP1, VNN3P, VPS11, VPS16, VPS25, VPS26A, VPS29, VPS33A, VPS33B, VPS35, VPS36, VPS50, VPS51, VPS53, VPS72,
VRK3, VRTN, VSIG10, VSNL1, VSTM5, VTA1, VTI1A, VWA1, VWA7, WAC, WAS, WASF1, WASHC2A, WASL, WBP1L, WBP2, WDCP, WDFY1, WDPCP, WDR11, WDR13, WDR20, WDR25, WDR31, WDR35,
WDR36, WDR41, WDR45B, WDR46, WDR54, WDR59, WDR5B, WDR62, WDR70, WDR74, WDR75, WDR77, WDSUB1, WEE1, WFDC3, WIPF3, WIPI1, WIZ, WNK1, WNK4, WRAP53, WRNIP1, WSB2, WWP1, WWP2,
XBP1, XPNPEP1, XPO1, XPO5, XRCC5, XTBD1, XXYLT1, XYLB, YAP1, YARS1, YBX1, YIPF2, YIPF3, YIPF4, YJU2, YJU2B, YKT6, YLPM1, YOD1, YPEL2, YTHDC1, YTHDF2, YWHAZ, ZAP70, ZBBX,
ZBED11, ZBED8, ZBED8L, ZBTB10, ZBTB14, ZBTB2, ZBTB35, ZBTB37, ZBTB38, ZBTB4, ZBTB40, ZBTB41, ZBTB5, ZBTB7B, ZC3H10, ZC3H12D, ZC3H13, ZC3H7A, ZC3HAV1, ZC3HC1, ZCCHC10, ZCCHC4, ZCCHC8, ZCWPW1, ZDHHC17,
ZDHHC18, ZDHHC2, ZDHHC4, ZDHHC5, ZDHHC6, ZDHHC7, ZEB2, ZER1, ZFAND2A, ZFAND3, ZFAND5, ZFC3H1, ZFHX2, ZFHX3, ZFP30, ZFP36L1, ZFP36L2, ZFP37, ZFP64, ZFP91, ZFP91-CNTF, ZFPL1, ZFYVE26, ZGPAT, ZGRF1,
ZHX2, ZKSCAN2, ZKSCAN3, ZKSCAN4, ZKSCAN5, ZKSCAN8, ZMAT1, ZMAT2, ZMAT5, ZMIZ1, ZMPSTE24, ZMYM1, ZMYM6, ZMYND11, ZMYND8, ZNF101, ZNF106, ZNF121, ZNF133, ZNF136, ZNF140, ZNF142, ZNF148, ZNF165, ZNF169,
ZNF181, ZNF184, ZNF20, ZNF205, ZNF212, ZNF213, ZNF221, ZNF224, ZNF225, ZNF227, ZNF23, ZNF232, ZNF234, ZNF251, ZNF264, ZNF266, ZNF268, ZNF274, ZNF280C, ZNF280D, ZNF282, ZNF286A, ZNF3, ZNF30, ZNF300,
ZNF326, ZNF329, ZNF331, ZNF337, ZNF346, ZNF350, ZNF354B, ZNF384, ZNF391, ZNF397, ZNF414, ZNF416, ZNF428, ZNF436, ZNF440, ZNF446, ZNF451, ZNF461, ZNF470, ZNF473, ZNF484, ZNF487, ZNF490, ZNF493, ZNF497,
ZNF501, ZNF511, ZNF512, ZNF524, ZNF527, ZNF548, ZNF550, ZNF552, ZNF554, ZNF557, ZNF564, ZNF574, ZNF575, ZNF576, ZNF579, ZNF581, ZNF584, ZNF585B, ZNF587B, ZNF589, ZNF605, ZNF608, ZNF609, ZNF610, ZNF620,
ZNF621, ZNF622, ZNF627, ZNF629, ZNF638, ZNF639, ZNF646, ZNF652, ZNF653, ZNF668, ZNF670, ZNF670-ZNF695, ZNF672, ZNF682, ZNF687, ZNF689, ZNF7, ZNF700, ZNF704, ZNF706, ZNF709, ZNF714, ZNF764, ZNF768, ZNF77,
ZNF770, ZNF775, ZNF778, ZNF781, ZNF783, ZNF785, ZNF791, ZNF799, ZNF805, ZNF808, ZNF81, ZNF821, ZNF827, ZNF830, ZNF839, ZNF862, ZNF865, ZNF878, ZNFX1, ZNHIT1, ZNHIT2, ZNHIT3, ZNHIT6, ZNRD2, ZRANB2,
ZSCAN12, ZSCAN16, ZSCAN22, ZSCAN25, ZSCAN31, ZSWIM8, ZSWIM9, ZUP1, ZW10, ZWILCH, ZWINT
